# nephrosclerosis

Organism: Mus musculus
Source: Alliance of Genome Resources disease annotations
Evidence codes: IEA electronic annotation

Hardening of the KIDNEY due to infiltration by fibrous connective tissue (FIBROSIS), usually caused by renovascular diseases or chronic HYPERTENSION. Nephrosclerosis leads to renal ISCHEMIA.

Associated genes (6):
- Mthfr (methylenetetrahydrofolate reductase): implicated via orthology, IEA based on MTHFR (Hsa)
- Ace (angiotensin I converting enzyme): implicated via orthology, IEA based on Ace (Rno) | marker via orthology, IEA based on ACE (Hsa)
- Ace2 (angiotensin converting enzyme 2): marker via orthology, IEA based on ACE2 (Hsa)
- Adrb1 (adrenergic receptor, beta 1): implicated via orthology, IEA based on ADRB1 (Hsa)
- Mir214 (microRNA 214): marker via orthology, IEA based on MIR214 (Hsa)
- Ptgds (prostaglandin D2 synthase (brain)): marker via orthology, IEA based on PTGDS (Hsa)

Identifier: DOID:11664
Synonyms: Nephroscleroses; renal sclerosis
Parent terms: is a renal hypertension; is a kidney disease
